# negative regulation of signal transduction

Organism: Rattus norvegicus
Source: Gene Ontology annotations
Aspect: biological process
Further genes annotated only to more specific terms: 1511
Evidence codes: IBA biological aspect of ancestor; IDA direct assay; IEA electronic annotation; ISO sequence orthology; ISS sequence or structural similarity; TAS traceable author statement

Any process that stops, prevents, or reduces the frequency, rate or extent of signal transduction.

Genes annotated directly (9):
- Arr3 (arrestin 3): involved in, TAS PMID:8308033
- Cav1 (caveolin 1): acts upstream of or within, ISO
- Ggnbp2 (gametogenetin binding protein 2): involved in, IBA
- Il1rn (interleukin 1 receptor antagonist): involved in, TAS PMID:1828896
- Inpp5d (inositol polyphosphate-5-phosphatase D): acts upstream of or within, ISO | involved in, IBA
- Ly49i2 (Ly49 inhibitory receptor 2): involved in, IDA PMID:12115624
- Mpig6b (megakaryocyte and platelet inhibitory receptor G6b): involved in, ISS; ISO
- Socs3 (suppressor of cytokine signaling 3): acts upstream of or within, ISO
- Ubash3b (ubiquitin associated and SH3 domain containing, B): acts upstream of or within, ISO

Genes annotated directly: involved in, IEA (18):
- Nol3 (nucleolar protein 3)
- Ddit4 (DNA-damage-inducible transcript 4)
- Ovol3 (ovo-like zinc finger 3)
- Sigirr (single Ig and TIR domain containing)
- Lrp8 (LDL receptor related protein 8)
- Nfkbil1 (NFKB inhibitor like 1)
- Dusp3 (dual specificity phosphatase 3)
- Isl1 (ISL LIM homeobox 1)
- Ovol2 (ovo-like zinc finger 2)
- Arrb2 (arrestin, beta 2)
- Rgs12 (regulator of G-protein signaling 12)
- Traip (TRAF-interacting protein)
- Rps6kb2 (ribosomal protein S6 kinase B2)
- Ddit4l (DNA-damage-inducible transcript 4-like)
- Cd22 (CD22 molecule)
- Arrb1 (arrestin, beta 1)
- Rb1 (RB transcriptional corepressor 1)
- Lrrk2 (leucine-rich repeat kinase 2)

Genes annotated directly: involved in, IEA; ISO (5):
- Kif26a (kinesin family member 26A)
- Brap (BRCA1 associated protein)
- Mocs2 (molybdenum cofactor synthesis 2)
- Mbip (MAP3K12 binding inhibitory protein 1)
- Hhip (Hedgehog-interacting protein)

Genes annotated directly: involved in, ISO (8):
Acvr1, Erbb3, Mir181b1, Mir181b2, Mir185, Nlrp12, Socs2, Vhl

Identifier: GO:0009968
Synonyms: down regulation of signal transduction; down-regulation of signal transduction; downregulation of signal transduction
Parent terms: is a regulation of signal transduction; is a negative regulation of cell communication; is a negative regulation of signaling; is a negative regulation of response to stimulus
Regulates: negatively regulates signal transduction
Child terms with annotated genes: negative regulation of cytokine-mediated signaling pathway (113); negative regulation of platelet-derived growth factor receptor signaling pathway (15); negative regulation of receptor guanylyl cyclase signaling pathway (5); negative adaptation of signaling pathway (23); termination of signal transduction (4); negative regulation of Wnt signaling pathway (177); negative regulation of vascular endothelial growth factor receptor signaling pathway (12); negative regulation of brain-derived neurotrophic factor receptor signaling pathway (1); negative regulation of lipopolysaccharide-mediated signaling pathway (11); negative regulation of toll-like receptor signaling pathway (30); negative regulation of toll-like receptor 2 signaling pathway (6); negative regulation of toll-like receptor 4 signaling pathway (17); negative regulation of toll-like receptor 5 signaling pathway (1); negative regulation of toll-like receptor 6 signaling pathway (1); negative regulation of fibroblast growth factor receptor signaling pathway (23); negative regulation of insulin-like growth factor receptor signaling pathway (9); negative regulation of G protein-coupled receptor signaling pathway (88); negative regulation of Notch signaling pathway (43); negative regulation of Toll signaling pathway (3); negative regulation of smoothened signaling pathway (46); negative regulation of insulin receptor signaling pathway (54); negative regulation of antigen receptor-mediated signaling pathway (49); negative regulation of neurotrophin TRK receptor signaling pathway (5); negative regulation of growth hormone receptor signaling pathway (3); negative regulation of transmembrane receptor protein serine/threonine kinase signaling pathway (193); negative regulation of GDF15-GFRAL signaling pathway (1); extracellular negative regulation of signal transduction (1); negative regulation of glutamate receptor signaling pathway (2); negative regulation of vascular endothelial growth factor signaling pathway (19); negative regulation of signal transduction in absence of ligand (33); negative regulation of ERBB signaling pathway (33); negative regulation of Fas signaling pathway (2); negative regulation of hepatocyte growth factor receptor signaling pathway (1); negative regulation of intracellular signal transduction (851); negative regulation of receptor signaling pathway via STAT (42); negative regulation of apolipoprotein A-I-mediated signaling pathway (2); negative regulation of Fc-gamma receptor signaling pathway involved in phagocytosis (1); negative regulation of CD40 signaling pathway (2); negative regulation of integrin-mediated signaling pathway (5); negative regulation of apoptotic signaling pathway (272)
